Baz1b (bromodomain adjacent to zinc finger domain, 1B)
Mus musculus, TransmiR v3, ChIP-seq

Level 1: binding at a predicted promoter (2):
- mmu-mir-101c
- mmu-mir-6236
